response to hypoxia
Homo sapiens, Harmonizome dataset GO Biological Process Annotations 2015

Any process that results in a change in state or activity of a cell or an organism (in terms of movement, secretion, enzyme production, gene expression, etc.) as a result of a stimulus indicating lowered oxygen tension. Hypoxia, defined as a decline in O2 levels below normoxic levels of 20.8 - 20.95%, results in metabolic adaptation at both the cellular and organismal level. (Gene Ontology, GO_0001666)

Link: http://amigo.geneontology.org/amigo/term/GO:0001666
Set type: biological process

Genes (239):
ABAT, ACAA2, ACSL6, ACTN4, ADA, ADAM17, ADAM8, ADIPOQ, ADM, ADORA1, AGTRAP, AHCY, AJUBA, AKT1, ALAS2, ALDH3A1, ALDOC, ALKBH5, ANG, ANGPT2, ANGPT4, ANGPTL4, ANKRD1, APOLD1, AQP1,
ARNT, ARNT2, ASCL2, ATM, ATP1B1, BAD, BCL2, BDNF, BECN1, BIRC2, BMP2, BMP7, BNIP3, CA9, CAMK2D, CAPN2, CASP1, CAT, CAV1, CCL2, CCNB1, CD24, CD38, CDKN1B, CHRNA4,
CHRNB2, CIAO3, CITED2, CLCA1, CLDN3, CPEB1, CPEB2, CREBBP, CRHR1, CRP, CRYAB, CUL2, CXCL12, CXCR4, CYP1A1, DDIT4, DPP4, DRD2, E2F1, EDN1, EDNRA, EGLN1, EGLN2, EGLN3, EGR1,
ELOB, ELOC, EP300, EPAS1, EPO, ERCC2, ERCC3, ETS1, FABP1, FAM162A, FMN2, FNDC1, FUNDC1, GATA6, GNB1, GNGT1, HIF1A, HIF1AN, HIF3A, HIGD1A, HIPK2, HMOX1, HMOX2, HP1BP3, HSD11B2,
HSP90B1, HYOU1, ICAM1, IRAK1, IREB2, ITGA2, ITPR1, ITPR2, KCNA5, KCND2, KCNK3, KCNMA1, LEP, LIMD1, LMNA, LONP1, LOXL2, LTA, MB, MDM2, MDM4, MECP2, MGARP, MMP14, MMP2,
MT3, MTHFR, MTOR, MYOCD, NDRG1, NF1, NKX3-1, NOL3, NOS1, NOS2, NOX4, NPEPPS, NPPA, NPPC, NR4A2, NRF1, OPRD1, P2RX2, P2RX3, P4HB, PAK1, PDGFA, PDGFB, PDLIM1, PGF,
PINK1, PKLR, PLAT, PLAU, PLOD1, PLOD2, PMAIP1, PML, PPARA, PPARD, PPARGC1A, PRKAA1, PRKCE, PSEN2, PTGIS, PTGS2, PTK2B, RAF1, RAMP2, RBX1, RGCC, RORA, RPS27A, RYR1, RYR2,
S100B, SCAP, SCFD1, SDC2, SERPINA1, SFRP1, SIRT1, SIRT2, SLC11A2, SLC29A1, SLC2A4, SLC2A8, SLC6A4, SLC9A1, SMAD3, SMAD4, SMAD9, SOD2, SOD3, SRC, SRF, STAT5B, STC1, STC2, SUV39H1,
SUV39H2, TACC3, TBL2, TEK, TERT, TGFB1, TGFB2, TGFB3, TGFBR3, TH, THBS1, TLR2, TNF, TNFRSF1A, TP53, TRH, TRPC6, TSC2, TWIST1, TXN2, UBA52, UBB, UBC, UBE2B, UBE2D1,
UBE2D2, UBE2D3, UBQLN1, UCN2, UCN3, UCP2, UCP3, USF1, UTS2, VASN, VCAM1, VEGFA, VHL, WTIP
